# lens fiber cell

Organism: Danio rerio
Source: ZFIN single-gene phenotypes, by affected structure or process
Aspect: zebrafish anatomy

A  vertebrate lens cell that is any of the elongated, tightly packed cells that make up the bulk of the mature lens in a camera-type eye.

Genes whose perturbation gives this phenotype (19):
- hsf4 (heat shock transcription factor 4): (increased amount) hsf4<hzu5/hzu5> (AB) ZDB-PUB-171006-4; (organelle disassembly decreased process quality) jt13Tg + CRISPR1-hsf4 ZDB-PUB-210416-4; (nucleus present) hsf4<hzu5/hzu5> (AB) ZDB-PUB-171006-4; 6 more
- mipa (major intrinsic protein of lens fiber a): (lens fiber cell morphogenesis decreased process quality) mipa<ir1090/ir1090> (AB) ZDB-PUB-180720-11; (absent) mipa<ir1090/ir1090> (AB) ZDB-PUB-180720-11
- celf1 (cugbp, Elav-like family member 1): (nucleus present) WT + MO3-celf1 ZDB-PUB-180323-1
- rbm24a (RNA binding motif protein 24a): (nucleus degeneration) rbm24a<sdu28/sdu28> ZDB-PUB-200403-71; (nucleus fragmented) rbm24a<sdu28/sdu28> ZDB-PUB-200403-71; (disorganized) rbm24a<sdu28/sdu28> ZDB-PUB-200403-71; 3 more
- gja8b (gap junction protein alpha 8 paralog b): (endoplasmic reticulum disassembly decreased process quality) gja8b<zko933a/zko933a> ZDB-PUB-210123-4; (autophagosome decreased amount) gja8b<zko933a/zko933a> ZDB-PUB-210123-4; (organelle disassembly decreased process quality) gja8b<zko933a/zko933a> ZDB-PUB-210123-4; 1 more
- epha2b (eph receptor A2 b): (nucleus present) WT + MO1-epha2b ZDB-PUB-210307-20; (has extra parts of type lens fiber cell nucleus) WT + MO1-epha2b ZDB-PUB-210307-20
- mipb (major intrinsic protein of lens fiber b): (absent) mipb<ir1091/ir1091> (AB) ZDB-PUB-180720-11; (disorganized) mipb<zf4068/zf4068> (TU) ZDB-PUB-230628-49; (shape) mipb<zf4068/zf4068> (TU) ZDB-PUB-230628-49
- kpna4 (karyopherin subunit alpha 4): (superficial region decreased thickness) kpna4<zf3529/zf3529> (AB) ZDB-PUB-210407-10
- plaat1 (phospholipase A and acyltransferase 1): (organelle disassembly decreased process quality) plaat1<jt11/jt11>; jt13Tg ZDB-PUB-210416-4; (endoplasmic reticulum disassembly decreased process quality) plaat1<jt11/jt11> ZDB-PUB-210416-4; (endoplasmic reticulum disassembly decreased process quality) plaat1<jt11/jt11>; jt13Tg ZDB-PUB-210416-4; 1 more
- pikfyve (phosphoinositide kinase, FYVE finger containing): (disorganized) pikfyve<shz1/shz1> (AB) ZDB-PUB-220114-9
- sf3b4 (splicing factor 3b, subunit 4): (filamentous actin increased amount) sf3b4<hi1159Tg/hi1159Tg> ZDB-PUB-240205-5
- foxe3 (forkhead box E3): (increased amount) foxe3<s4001/s4001> (EKW) ZDB-PUB-180502-17
- ddx39ab (DExD-box helicase 39Ab): (shape) ddx39ab<nju203Gt/nju203Gt> ZDB-PUB-180418-14; (convex 3-D shape) ddx39ab<nju203Gt/nju203Gt> ZDB-PUB-180418-14
- pals1a (protein associated with LIN7 1, MAGUK p55 family member a): (increased amount) pals1a<zju203/zju203> ZDB-PUB-201020-24
- dsl: (disorganized) dsl<nt8/nt8> (AB) ZDB-PUB-011217-9; (morphology) dsl<nt8/nt8> (AB) ZDB-PUB-011217-9
- pgrmc1 (progesterone receptor membrane component 1): (disorganized) s1020tEt; s1984tTg + MO2-pgrmc1 ZDB-PUB-210420-4
- unc45b (unc-45 myosin chaperone B): (disorganized) unc45b<sb60/sb60> ZDB-PUB-170525-7
- mab21l2 (mab-21-like 2): (decreased amount) mab21l2<au10/au10> (AB) ZDB-PUB-190501-7
- ankrd33ab (ankyrin repeat domain 33Ab): (morphology) AB + MO1-ankrd33ab ZDB-PUB-200115-9

Identifier: ZFA:0009401
Parent terms: is a anatomical entity; is a cell; part of lens
